# valley

Organism: Homo sapiens
Source: Harmonizome dataset GeneRIF Biological Term Annotations
Set type: biological term
Association: gene-biological term associations from literature-supported statements describing functions of genes
Measurement: association by literature curation

Genes (12):
DDX17, FBXO3, GTF2H1, GTF2H2, KRAS, MMP7, NAT2, NPPA, PABPC1, RELA, REN, TP53
